# ZBTB6 (zinc finger and BTB domain containing 6)

Organism: Homo sapiens
Source: ChEA3 tissue library, pancreas
Content: genes co-expressed with the factor in samples of this tissue

Co-expressed genes (300):
SPOPL, MTMR6, POLR2B, SLC71A1, SUCO, ZNF24, RANBP6, SLC25A46, KLHDC10, LIG4, ZNF304, TMED7, PLEKHF2, EAF1, CSDE1, ZRANB1, ZNF658B, TRIM23, RNF6, LYSMD3, ZNF510, SOCS4, ATMIN, PPP1CB, FEM1B,
TMEM167B, SERINC1, IPMK, FHIP2A, ARPP19, KIAA0232, FBXL5, PAFAH1B1, DNAJB14, WDR47, RAB39B, USP38, TMEM170B, PJA2, FBXO30, MSANTD4, NAP1L2, SAMTOR, G3BP2, SOCS5, SLC30A9, EFL1, ZC3H12C, CCNT1, FAM169A,
CHUK, UNC119B, BAG5, METTL14, CAPN7, UBE2W, EPC2, EIF4B, SMAD4, API5, SELENOI, ATP6V1A, HNRNPH2, YTHDF3, PPP4R2, MARCHF7, CLGN, TBK1, HIPK3, PGGT1B, GPRASP2, NUDT12, MFAP3, ACBD3, ARL8B,
PRKAR1A, ENPP4, UBR3, ASB7, RAD23B, DNAJC27, RAB3GAP1, UBQLN1, IFT70A, UFL1, ANKRD13C, BBS12, ECPAS, DENND6A, DHX40, TMEM263, GCC1, BLTP3B, AFTPH, OR2C3, ZSCAN12, ZXDA, ZMYND11, PRMT9, MAP3K2,
POLR2M, GOLGA5, ASNSD1, MID2, COPB1, TMED2, NAA30, ARCN1, CPE, MEI4, TNKS2, TBC1D23, GOLM2, CCDC47, TMX4, ATF2, RPRD1A, CLTC, VPS54, HIPK1, TRAPPC8, UBL3, RBM27, PPP1R8, PAM,
TAF7, GPRASP3, SNX13, CMTR2, SLC39A6, GNPDA2, THUMPD3, TRUB1, DNAJC3, GNA13, RC3H2, ZHX1, TWF1, CLCN3, FRS2, XPO4, PRDM4, SPTY2D1, CNOT7, SMAD5, SS18, HSPA13, SMU1, EXOC8, ZFR,
PTPN11, KLHL12, ATAD1, TMEM200A, CYLD, DCTN4, RRM2B, CANX, PTBP3, ARMCX5, SCARB2, BPNT2, ZFP28, C9orf72, SPAST, COG3, AP1AR, LEMD3, ZNF770, LAMP2, THAP9, PDCL, HECTD2, CUL3, RAB11FIP2,
RNF180, AAGAB, TAF13, PPP2CB, ANKRD18EP, LMAN1, FAM91A1, GTF3C4, DNAJC6, KLHL2, ACTR8, NECAP1, BBS10, ZBTB41, DMXL1, NR1D2, FBXO33, RTCB, ZNF25, CDC42, TNPO1, THAP5, GTF2A1, GZF1, ZNF354C,
TMX2P1, CPNE3, SCAF8, DPP8, ATF6, MATR3, FBXO38, FYTTD1, ZIK1, NCKAP1, ZFYVE9, SARAF, ZNF148, PPM1A, SYT4, SRP54, PPP1R15B, MAPRE1, SEC22B, DCLRE1A, GHITM, TBC1D9, CDS2, WDR82, RAD17,
IL6ST, STX12, TYW2, UBE2J1, PRRC1, EXOC5, DDX6, RFK, ZNF654, TSNAX, UFM1, GPRASP1, EXOC2, CEP120, TM9SF3, SPIN1, ZDHHC2, CMTM6, SLC39A9, ZNF197, ATP6V1B2, RANBP2, IPPK, CASD1, TENT4B,
BTBD1, PPM1B, XRCC6, UHMK1, CAND1, SLC25A32, FBXO21, STXBP3, SCAMP1, BMI1, TOP2B, SOS2, ZZZ3, USP47, WAPL, RYBP, PLEKHB2, SSR1, PPP4R3B, ITCH, ZNF81, RNF13, MAP9, TRAM1, RCBTB1,
ZNF398, FAM47E-STBD1, IFT70B, ZFP91, STAM2, FAM171B, FAM199X, MOAP1, RAB18, TAPT1, MIER3, ZNF664, MED23, ZNF518B, VIRMA, APPBP2, TVP23B, AZIN1, SNX25, DYRK3, EPM2AIP1, GDAP1, FBXW11, UBE3A, SNRNP48
